Organism: Schizosaccharomyces pombe
Source: PomBase single-locus phenotype annotations

Genes whose perturbation gives this phenotype (17):
- cmc2 (cytochrome c oxidase biogenesis protein cmc2): cmc1delta (deletion, cell growth assay) PMID:25552606
- trx1 (thioredoxin Trx1): trx1delta (deletion, cell growth assay) PMID:25552606
- mcs4 (response regulator Mcs4): mcs4delta (deletion, cell growth assay) PMID:32915139
- hif2 (Set3 complex subunit Hif2): hif2delta (deletion, cell growth assay) PMID:22347452
- for3 (formin For3): for3-DAD (amino_acid_mutation, Not assayed or wild type, cell growth assay) PMID:32915139; for3+ (wild_type, Overexpression, microscopy) PMID:32915139
- atf1 (Atf-CREB family transcription factor Atf1): atf1delta (deletion, cell growth assay) PMID:32915139
- gcs1 (glutamate-cysteine ligase Gcs1): gcs1delta (deletion, cell growth assay) PMID:25552606
- smn1 (SMN complex subunit Smn1/Gem1): tdSMN (fusion_or_chimera, Not assayed or wild type, cell growth assay) PMID:31927482
- tam6 (protein tam6): dmo2delta (deletion, cell growth assay) PMID:25552606
- tor2 (TORC1 serine/threonine protein kinase Tor2): tor2-L2048S (amino_acid_mutation, Not assayed or wild type, cell growth assay) PMID:22645648
- sdc1 (Set1C complex and Lid2 complex subunit, Dpy-30 domain Sdc1): sdc1delta (deletion, cell growth assay) PMID:25552606
- wis4 (MAP kinase kinase kinase Wis4): wis4delta (deletion, cell growth assay) PMID:32915139
- cut1 (separase): cut1-206 (amino_acid_mutation, Not assayed or wild type, microscopy) PMID:22645648
- wis1 (mitogen-activated protein kinase kinase Wis1): wis1delta (deletion, cell growth assay) PMID:32915139
- tor1 (TORC2 serine/threonine protein kinase Tor1): tor1-L2045D (amino_acid_mutation, Not assayed or wild type, cell growth assay) PMID:22645648
- win1 (MAP kinase kinase kinase Win1): win1delta (deletion, cell growth assay) PMID:32915139
- sty1 (mitogen-activated protein kinase Sty1): sty1delta (deletion, cell growth assay) PMID:32915139; sty1-T97A (amino_acid_mutation, Not assayed or wild type, microscopy) PMID:32915139

Phenotype: resistance to latrunculin A
An increased chemical resistance phenotype observed in the vegetative growth phase of the life cycle in which cells grow in the presence of a higher concentration of latrunculin A than normal.
Identifier: FYPO:0004513
Synonyms: resistance to LatA; resistance to latrunculin A during vegetative growth; resistant to latrunculin A
Parent terms: is a increased resistance to chemical during vegetative growth
